Gene set: PMC3500769-srep00875-s3.xls-PAX2-Time 4 PAX2
Species: Homo sapiens
Database: Enrichr library Rummagene transcription factors
Study: PMC3500769
Set type: gene sets mined from supplementary tables of open-access papers
Resource: https://rummagene.com/

Genes (416):
RSBN1, TTC6, GPATCH2, USP6, NRXN3, SYCP1, XRN2, HEATR6, ITPK1, VANGL1, ABCA3, METTL15, PDHX, CDC27, PTPN1, TUBD1, PPM1A, MTIF3, DGCR6, CLEC3A, UVRAG, PLCB4, PCF11, ZBTB41, OR9K2,
SPON1, TSC22D1, TRIM25, NEK7, NTNG1, CENPF, SCYL2, SLC45A3, DLST, RIPOR3, EHF, FGF3, NID1, TRHDE, PLA2G4A, POLR3GL, ESR2, GJA5, ZFHX3, IER5, SKA2, PDILT, AP4B1, RTEL1, SPRYD4,
LCOR, CBLN4, PMEPA1, PRKCH, SPRYD3, RPL10L, SRCAP, PRELID3B, TEX14, SIPA1L1, MAP6, CD44, EDN3, PCK1, BMP7, TASP1, SPCS2, MRGPRX2, DOK5, BMAL1, INTS2, NRAS, ZNF217, BCL2L15, ASTN1,
MAF, FGF7, HTR2A, RAB22A, MDGA2, PARD6B, KIAA0586, FREM2, ZHX3, ATP9A, TTC7B, SUCO, NR5A2, MOAP1, ERGIC3, USPL1, RAB13, PLAAT5, APPBP2, PPM1D, MACROD1, OR10T2, RBM14, RPS6KB1, DENND2C,
SLC22A15, ATP8B4, LRRIQ1, STX6, CASQ2, SYNE2, PNN, MYO1D, MIPOL1, CR2, ATP1A1, CCND1, RPL13, HMCN1, ACER3, POLD3, NCOA3, RASAL2, EFCAB3, ONECUT1, CTCFL, LRRC4C, PCNX4, TMX4, CEP128,
PLCG2, STX16, CAPN5, KCTD3, MRGPRX3, SLC24A4, FLG2, CPNE8, SV2B, RASSF5, ARFGEF2, SIX4, WIF1, USH1C, SP1, CD5L, HLF, B3GALT2, ANP32E, LRCH1, PDE3A, CSRP1, TEX2, SEC22B, PTPRC,
TIPE3, TFAP2C, ESD, VAPB, TBX2, TIPE2, GAB4, DISP1, PREX1, PAX1, RGS2, RALGAPA2, RAP1B, WDR72, XPR1, WWOX, ZBTB1, SNX5, BCAS2, ZBP1, SYT17, SCG3, DCLRE1B, BRIP1, KIAA0040,
CHD6, TRIM37, CSDE1, SULF2, ANKRD11, ATG2B, SP7, ARHGAP5, REG4, VAV3, HOXB3, RAB6A, PARN, ATP6V1D, EMSY, EEIG2, AMPD1, HRNR, PAPPA2, NAV1, SPATA17, MAGI3, BCAS1, AVPR1A, ESRRG,
PCDH15, HYDIN, TCHHL1, OLFML3, BTG2, RAD51C, PDE4DIP, HJV, BCL9, PRIMA1, RAB6D, CD160, WDR25, VMP1, FOS, IRF8, PGF, OTOR, YES1, ZCCHC14, TGFB2, FAR1, LRP1, KCNT2, CNTN2,
CRISPLD2, CA4, MIMS2, BCAS3, PHACTR3, SIX6, CHD1L, NEGR1, TPX2, FUT8, MPHOSPH6, GNAS, DNAJA3, KCTD4, GINS2, FANK1, PRPF18, RHOF, ARNT, BRINP2, NGF, NHLH2, JPT1, CDH13, NLE1,
TOGARAM1, TRPM7, SKAP1, MAB21L3, AGBL4, RAE1, PCNX1, ZMYND8, SIKE1, CENPN, KCTD14, ADAMTS20, LPCAT3, DDAH1, ABHD12B, PECAM1, MAN1C1, ITPR2, FEZ1, SYT6, FAM163A, FOXL1, PDC, DMXL2, CD2,
JPH3, SLC25A24, RGS4, MRC1, EIF2S1, PTPRM, CACNA1C, TSHB, DEFB118, TBX4, DHX40, HIPK1, PARVA, CHEK2, RPAP3, EIF4B, S100A11, FSHB, MIS18BP1, KIF16B, MAN1A2, CHGA, RBFOX1, EYA2, GAB2,
MFAP4, CCDC198, SPG7, CACNA1E, KCND3, CLTC, DGCR6L, ARHGEF17, RAB6C, SPTLC2, PTPN22, CCN1, HFM1, RGS7, PPM1E, TRIM33, VAC14, SYT1, NELL2, DCLRE1A, USP32, TEAD1, ENTPD6, LRRC42, PLCG1,
PRMT6, FOXA1, NPEPL1, PHTF1, WDR74, RAP1BL, ADAM30, AKAP6, SERPINC1, SERP2, MED13, ZC3H13, TNNI1, HS3ST2, COG3, TSPAN2, SPATA7, FAABTP, SLC6A5, ATP4A, MYO5A, CPSF6, METTL9, RAD51B, KRT36,
CA10, MBTPS1, FBXO33, NPAS3, USP14, SPO11, DTWD1, RBM38, DENND1B, SLC27A2, HOXC13, CALML3, CYP24A1, FLRT2, CFL2, WWP2, CDH4, PTPRT, MYO5C, IL24, SLC25A44, FOXA2, NOTCH2, USH2A, CDC73,
LYSMD2, KCNK2, ARPP19, TSNAX, S100A10, GPHN, ATOSA, PPFIA4, GPR52, ASH1L, FMO5, CA14, GNG2, RBM14-RBM4, MOGAT2, MAPKAPK2, THEM4, CRNKL1, RGS6, KIAA0513, SLC25A21, MAPK6, LHX9, ZFP64, DHX32,
CRNN, APP, RPS6KA5, KTN1, MC3R, CTSE, BCL2L1, USP50, METTL15P1, GABPB2, FSCB, PFDN4, CHCT1, HDC, BATF, TMEM260
